# regulation of actin filament-based process

Organism: Bos taurus
Source: Gene Ontology annotations
Aspect: biological process
Evidence codes: IBA biological aspect of ancestor

Any process that modulates the frequency, rate or extent of any cellular process that depends upon or alters the actin cytoskeleton.

Genes annotated directly (1):
- ABRACL (ABRA C-terminal like): involved in, IBA

Further genes annotated to more specific terms (210):
ABITRAM, ABL1, ACTG1, ACTN2, ADD2, ADD3, ADRB2, AKAP9, ALOX15, ANK2, AP1AR, APOA1, ARAP3, ARF1, ARF6, ARFGEF1, ARFIP1, ARFIP2, ARHGAP18, ARHGAP35, ARHGEF10, ARHGEF10L, ARHGEF15, ARHGEF18, ARHGEF19,
ARHGEF5, ARPC5, ARPC5L, ARPIN, ASAP3, ATP2A1, AVIL, BAIAP2, BAIAP2L1, BAIAP2L2, BMP10, BST1, CAPG, CAPZA1, CAPZA2, CAPZA3, CAPZB, CARMIL3, CAV3, CCDC88A, CCL11, CCL26, CDC42EP1, CDC42EP2, CDC42EP4,
CDC42EP5, CDK10, CDK5R1, CFL2, CGNL1, CORO1A, CORO1B, COTL1, CRACD, CSF1R, CSF3, CTNNA3, CYFIP1, CYFIP2, CYRIA, CYRIB, DBNL, DIXDC1, DLC1, DMTN, DNAI3, DSC2, DSP, DSTN, E1BHJ0,
ECT2, EDN1, EFNA5, EPHA1, EPHA3, EPS8, EVL, F11R, F2RL1, FCHSD2, FER, FHOD1, GBA2, GJA5, GMFB, GMFG, GPM6B, GSN, HAX1, HCK, HCLS1, HCN4, HIP1R, HRAS, HRG,
INPP5K, IQGAP1, IQGAP2, ITGB1BP1, JUP, KANK1, KANK2, KANK3, KANK4, LATS1, LIMA1, LIMK1, LMOD1, LMOD2, LMOD3, LPAR1, MLST8, MTOR, MTPN, MYH9, MYO3A, MYO3B, MYOC, NAA20, NCK1,
NCKAP1, NCKAP1L, NF2, NRP1, ODAM, PAK1, PAK2, PAK3, PDGFRB, PDXP, PEAK3, PFN1, PFN2, PFN3, PHLDB2, PICK1, PIK3CA, PLEK, PLEKHG2, PLEKHH2, PLN, PPM1E, PPM1F, PRKCD, PRKCE,
PROX1, PTK2B, PYCARD, RAB40B, RAC1, RAC2, RASA1, RHOA, RHOBTB1, RHOBTB2, RHOC, RHOD, RHOF, RHPN2, RND1, RND2, ROCK1, ROCK2, RYR2, S100A10, SCIN, SCN5A, SERPINF2, SFRP1, SH3BP1,
SIGLEC15, SORBS3, SPTB, SPTBN1, SPTBN2, SPTBN4, SSH1, SSH2, SSH3, SVIL, SWAP70, SYNPO, SYNPO2L, TAOK2, TESK1, TMOD1, TMOD2, TMOD3, TMOD4, TMSB4, TRPM2, TRPM4, TWF1, TWF2, VASP,
VIL1, VILL, WAS, WASF1, WASF2, WASF3, WDR1, WHAMM, WNT4, XIRP2

Identifier: GO:0032970
Parent terms: is a regulation of cellular process
Regulates: regulates actin filament-based process
Child terms with annotated genes: regulation of actin cytoskeleton organization (195); regulation of actin filament-based movement (15); regulation of actin filament severing (1)
